# GO0005528 fk506 binding

Organism: Mus musculus
Source: miEAA, miRWalk GO mature

microRNAs (7):
mmu-miR-149-5p, mmu-miR-181a-5p, mmu-miR-19b-3p, mmu-miR-24-3p, mmu-miR-26a-5p, mmu-miR-301b-3p, mmu-miR-425-5p
